lactose
Homo sapiens, DSigDB

Evidence: text mining of abstracts

Genes named with it (100):
- ABO (ABO, alpha 1-3-N-acetylgalactosaminyltransferase and alpha 1-3-galactosyltransferase): PMID 22311019, 20855012, 22438877, 19903536, 22965555, 23799073
- AGT (angiotensinogen): PMID 20402791, 25035870, 20070441, 21755532, 20180115, 20562106
- AKR1B1 (aldo-keto reductase family 1 member B): PMID 22720049, 21439482, 21874277, 23103205, 24782837, 21757023
- ALB (albumin): PMID 23144104, 23597263, 21403918, 22339698, 22339698, 21800147
- AMY2A (amylase alpha 2A): PMID 20036722, 20171095, 20547329, 22388479, 20967220, 19850146
- ATP1B1 (ATPase Na+/K+ transporting subunit beta 1): PMID 23562402, 23509285, 23770568, 21097603, 23628288, 23821551
- ATP8A2 (ATPase phospholipid transporting 8A2): PMID 22451670, 21566157, 23562402, 23509285, 24865820, 21059948
- AWAT2 (acyl-CoA wax alcohol acyltransferase 2): PMID 20853312, 21103358, 23158148, 23158148, 23158148, 22434583
- BBS9 (Bardet-Biedl syndrome 9): PMID 21838558, 22916932, 23687055, 24976613, 20723693, 24634579
- BCL2 (BCL2 apoptosis regulator): PMID 19941892, 22439954, 24680861, 19616076, 23599146, 22687189
- CASP3 (caspase 3): PMID 24294910, 22846069, 24047702, 22954336, 22687189, 22607572
- CBL (Cbl proto-oncogene): PMID 23238934, 22428004, 23747828, 24465964, 25009983
- CBS (cystathionine beta-synthase): PMID 21136162, 21732033, 22720049, 19965993, 19666804, 21927827
- CD4 (CD4 molecule): PMID 20816214, 23229722, 24495763, 21836660, 23073324
- CD8A (CD8 subunit alpha): PMID 22669197, 19850146, 20012864, 21836660, 23073324
- CELSR3 (cadherin EGF LAG seven-pass G-type receptor 3): PMID 21742905, 22561882, 23385477, 24206923, 23749228
- CFB (complement factor B): PMID 23568345, 20437689, 23378116, 21174947, 24432281, 22917022
- CHDH (choline dehydrogenase): PMID 22166270, 20140751, 22104648, 21903381, 22729546, 22940800
- CSN2 (casein beta): PMID 23031579, 20338421, 23040025, 24392000, 24465851, 23261377
- CYCS (cytochrome c, somatic): PMID 22663060, 24729576, 22471986, 21849263, 24294910, 24711592
- CYTL1 (cytokine like 1): PMID 24419224, 22720915, 24031708, 23606479, 23852153, 23950149
- DECR1 (2,4-dienoyl-CoA reductase 1): PMID 21439482, 23103205, 20406453, 23210995, 22179413, 22435601
- DSC2 (desmocollin 2): PMID 20430020, 20849351, 21116780, 24147368, 22477070, 23774197
- EMCN (endomucin): PMID 20689231, 22653661, 21740000, 21740000, 22885238, 21127965
- ERBB2 (erb-b2 receptor tyrosine kinase 2): PMID 21635567, 21103358, 24411449, 24880807, 24563319, 19786330
- ESR2 (estrogen receptor 2): PMID 20699551, 19404781, 20041728, 21174947, 20709923, 23799073
- F9 (coagulation factor IX): PMID 23023974, 22805931, 24631690, 22297220, 22324975, 24731635
- FADS1 (fatty acid desaturase 1): PMID 20723706, 20723706, 24792801, 24792801, 23587385
- FGF23 (fibroblast growth factor 23): PMID 21637976, 22257861, 24359557, 24792801, 22294750, 22319626
- FLVCR1 (FLVCR choline and heme transporter 1): PMID 21715121, 23285025, 23996637, 23563559, 22509771
- GAA (alpha glucosidase): PMID 22155472, 22155472, 20581222, 24224056, 21268696, 22851177
- GALT (galactose-1-phosphate uridylyltransferase): PMID 22693313, 21059483, 20351709, 22749219, 23469017
- GCG (glucagon): PMID 23100594, 24209506, 24209506, 23057765, 21171012
- GCK (glucokinase): PMID 22324294, 20817811, 22424089, 19894133, 20379711, 22892885
- GGH (gamma-glutamyl hydrolase): PMID 21895784, 21854935, 22112277, 24440271, 25049937, 21943744
- GH2 (growth hormone 2): PMID 22283494, 22193516, 23494630, 20822875, 22166118, 21405014
- GLA (galactosidase alpha): PMID 19898963, 20681989, 20681989, 20132828, 19777168, 22586919
- GLUD1 (glutamate dehydrogenase 1): PMID 21866443, 20652686, 23273282, 20886312, 22027303, 23931714
- HADHA (hydroxyacyl-CoA dehydrogenase trifunctional multienzyme complex subunit alpha): PMID 21139216, 22575017, 23416931, 24584865, 20926034, 20666428
- HBB (hemoglobin subunit beta): PMID 20075533, 21556223, 21286406, 23766876, 24344832
- HERC2 (HECT and RLD domain containing E3 ubiquitin protein ligase 2): PMID 22439954, 20849614, 22365203, 24221747, 24221747, 23724114
- HPD (4-hydroxyphenylpyruvate dioxygenase): PMID 22019407, 20173075, 24657705, 21327888, 23000585, 23271393
- HSD17B6 (hydroxysteroid 17-beta dehydrogenase 6): PMID 19888575, 19768457, 24970179, 20190087, 20635082, 23799937
- IGFBP1 (insulin like growth factor binding protein 1): PMID 21635573, 19663981, 22271314, 23164229, 25049937, 20089725
- IGLL3P (immunoglobulin lambda like polypeptide 3, pseudogene): PMID 20416935, 25049648, 24176091, 21183047, 22863090, 24636825
- IL10 (interleukin 10): PMID 21191065, 23498025, 23735749, 23554061, 23000729, 23172359
- IL3 (interleukin 3): PMID 21390501, 21681425, 20849614, 23054437, 23054437, 24058804
- IL4 (interleukin 4): PMID 22981581, 23554061, 23554061, 23000729, 23172359
- IL6 (interleukin 6): PMID 21784863, 23498025, 20494134, 24035019, 23700245, 23154924
- INS (insulin): PMID 23739212, 24011949, 21091545, 21635573, 21599763, 23686530
- KSR1 (kinase suppressor of ras 1): PMID 23897522, 20400665, 24411538, 23445708, 22353742, 22843719
- LALBA (lactalbumin alpha): PMID 20873218, 20151114, 22016817, 23507167, 21183228, 23477202
- LCN1 (lipocalin 1): PMID 22506575, 21774631, 23274992, 23965285, 23717130, 22112777
- LCT (lactase): PMID 21320900, 20353605, 19626290, 20144208, 22258180, 20699553
- LDHA (lactate dehydrogenase A): PMID 24721011, 20627509, 21183228, 21322955, 23731756, 22348906
- LEP (leptin): PMID 20190011, 23100594, 20631048, 22127264, 20449792, 21528712
- LGALS13 (galectin 13): PMID 19801394, 24419224, 22886566, 20816214, 23606479, 22533457
- LGALS2 (galectin 2): PMID 20209510, 22111949, 22916968, 22806495, 21792939, 23977277
- LGALS4 (galectin 4): PMID 21294229, 21358051, 21468994, 20550917, 23692629
- LGALS9 (galectin 9): PMID 22527325, 20463811, 20227520, 23657851, 23735749
- LNPEP (leucyl and cystinyl aminopeptidase): PMID 22500843, 21872622, 23500114, 24809485, 19929952, 21845526
- LRBA (LPS responsive beige-like anchor protein): PMID 23462008, 22571470, 23749228, 21377353, 24421404
- LTF (lactotransferrin): PMID 24059806, 20875034, 22549884, 20518274, 22393720, 20371371
- LYZ (lysozyme): PMID 21436886, 21839845, 22549884, 22793379, 23473420, 22410344
- MCC (MCC regulator of Wnt signaling pathway): PMID 23961814, 20151942, 21946473, 23252282, 23522675, 23872176
- MPO (myeloperoxidase): PMID 24235871, 24534513, 23661340, 22752366, 23076569, 20509693
- MTOR (mechanistic target of rapamycin kinase): PMID 20962152, 22652809, 24722568, 25009983, 24268408, 24119807
- MUC7 (mucin 7, secreted): PMID 21464592, 22917022, 20155355, 21950121, 22515264, 20507595
- NDUFA5 (NADH:ubiquinone oxidoreductase subunit A5): PMID 24452097, 22636012, 23858757, 23430852, 23202346, 23076589
- NOC2L (NOC2 like nucleolar associated transcriptional repressor): PMID 23568345, 24613541, 22032354, 22494110, 20472048
- NPHS1 (NPHS1 adhesion molecule, nephrin): PMID 23330403, 24432281, 22341528, 22534117, 23897522, 23355695
- NRG1 (neuregulin 1): PMID 22959939, 20965344, 22436279, 24176091, 22648755, 21183047
- OPTN (optineurin): PMID 22411612, 23241974, 24078110, 20362433, 24481987, 20581010
- PDC (phosducin): PMID 24743979, 22068918, 24409689, 22628022, 23377945, 23681589
- PHETA1 (PH domain containing endocytic trafficking adaptor 1): PMID 24185617, 20540997, 20720376, 21660093, 21721924, 22081325
- PI3 (peptidase inhibitor 3): PMID 19958800, 20862732, 21118748, 24078132, 22368050
- PLXNA3 (plexin A3): PMID 23141822, 21094728, 21901569, 22949520, 24753378, 20382873
- POLE2 (DNA polymerase epsilon 2, accessory subunit): PMID 20700743, 21242321, 21269731, 23950181, 21087810
- POMGNT2 (protein O-linked mannose N-acetylglucosaminyltransferase 2 (beta 1,4-)): PMID 21417392, 22134680, 24291182, 24249735, 24629264, 19850611
- PRDX1 (peroxiredoxin 1): PMID 22511238, 24452097, 23845516, 20678539, 21945728
- PRDX2 (peroxiredoxin 2): PMID 22529943, 22742494, 20655739, 24526688, 20166756, 23243313
- PRL (prolactin): PMID 20418449, 21262884, 20843641, 22697120, 22021808, 24264376
- PRSS3 (serine protease 3): PMID 21307599, 21834021, 20151114, 22368054, 22271314, 21798523
- PSMA7 (proteasome 20S subunit alpha 7): PMID 22036122, 24322767, 21061605, 20198928, 20681989, 23124232
- PTS (6-pyruvoyltetrahydropterin synthase): PMID 23815335, 20566460, 23469031, 23110070, 20056707, 22014119
- PYGB (glycogen phosphorylase B): PMID 22194295, 22094343, 23178501, 22511238, 21803082, 21684346
- REEP5 (receptor accessory protein 5): PMID 22197772, 20816928, 22476943, 22399285, 22198291, 22477070
- SELPLG (selectin P ligand): PMID 21091545, 22541471, 23798520, 23063154, 24636825, 22533457
- SERPINB3 (serpin family B member 3): PMID 22959947, 23141827, 20050956, 23031479, 22365226, 22444132
- SERPINF2 (serpin family F member 2): PMID 21398064, 24732384, 21627984, 23242759, 23313622, 23528124
- SLC25A16 (solute carrier family 25 member 16): PMID 20214959, 22102031, 22772488, 22171924, 23608612, 23570609
- SLC25A20 (solute carrier family 25 member 20): PMID 21464592, 19903536, 22917022, 20155355, 21950121, 24053641
- SLC7A1 (solute carrier family 7 member 1): PMID 20575004, 20437689, 21630577, 20015015, 24374299, 23771624
- SOD1 (superoxide dismutase 1): PMID 23032750, 20091408, 20659291, 21914799, 19662349, 23213111
- TNF (tumor necrosis factor): PMID 22607053, 22266995, 23554061, 24035019, 20216942, 22127129
- TNFRSF1A (TNF receptor superfamily member 1A): PMID 20354768, 20222025, 22964399, 22644707, 21057906, 20549203
- TRAPPC9 (trafficking protein particle complex subunit 9): PMID 21845444, 21826900, 21630577, 21600251, 23614284, 20216236
- TXN (thioredoxin): PMID 22436279, 22648755, 22425208, 21183047, 22612968, 19816661
- VDR (vitamin D receptor): PMID 21186020, 22536764, 24284821, 22294750, 22319626
- WDTC1 (WD and tetratricopeptide repeats 1): PMID 21825153, 22068499, 21829343, 24021237, 20193044, 23435896
